Organism: Homo sapiens
Source: Harmonizome dataset GeneRIF Biological Term Annotations
Set type: biological term
Association: gene-biological term associations from literature-supported statements describing functions of genes
Measurement: association by literature curation

Genes (14):
NFKB1, CASP9, TRPM8, BRK1, APP, TRPA1, ENOX1, RETREG3, NRF1, HCRTR1, PSEN1, TP53, MYCN, NIN

Gene list: imr32
